Relations of Homo sapiens ERO1B in MSigDB transcription factor motif sets, through Pathway Commons

ERO1B has its expression controlled by HSF1; MEF2A; OR5I1; PCBP1; SMAD4; SP1; TP53; VSX1.